Organism: Homo sapiens
Source: Harmonizome dataset HPO Gene-Disease Associations
Set type: phenotype
Association: gene-phenotype associations by mapping disease genes to disease phenotypes
Measurement: association by data aggregation

Genes (468):
AAGAB, ABCB1, ABCB11, ABCB4, ABCD1, ACTA2, ACTG2, ACVRL1, ADA, ADAM17, AGA, AHI1, AIRE, AK2, AKR1D1, AKT1, ALG3, AMACR, AMER1, ANTXR2, AP1S1, APC, APOB, ARL13B, ARL6,
ARVCF, ARX, ASCL1, ASXL1, ATP7A, ATP8B1, ATRX, AVP, AXIN2, B3GALT6, B3GLCT, B9D1, BAAT, BAX, BAZ1B, BBS1, BBS10, BBS12, BBS2, BBS4, BBS5, BBS7, BBS9, BCOR, BCR,
BDNF, BLNK, BMPR1A, BRCA2, BRIP1, BTK, BUB1, BUB1B, BUB3, C4A, CAV1, CAVIN1, CBLIF, CC2D2A, CCBE1, CCDC22, CCN2, CCR6, CD19, CD3G, CD79A, CD79B, CD81, CDK4, CEP290,
CEP41, CEP57, CFM1, CFTR, CHD7, CHEK2, CHRM3, CHRNA1, CHRND, CHRNG, CHST14, CIITA, CISD2, CLIP2, CLMP, COG6, COL14A1, COL1A1, COL3A1, COL5A1, COL5A2, COMT, COX4I2, CPLANE1, CR2,
CREBBP, CRKL, CSPP1, CTC1, CTLA4, CTNNB1, CTNS, CYBA, CYBB, CYP27A1, CYP7B1, DCC, DCLRE1C, DCTN4, DDHD2, DDIT3, DDX59, DGAT1, DHCR24, DHCR7, DHODH, DIS3L2, DKC1, DNASE1L3, DNMT3B,
DYNC2H1, ECE1, EDN3, EDNRB, EFEMP2, ELN, ENG, EP300, EPCAM, EPHX1, ERCC2, ERCC3, ERCC4, EWSR1, EYA1, F12, F5, FAH, FANCA, FANCB, FANCC, FANCD2, FANCE, FANCF, FANCG,
FANCI, FANCL, FANCM, FAT4, FBLN5, FBN2, FERMT1, FGF20, FGFR1, FGFR2, FGFR3, FLCN, FLNA, FMR1, FOXF1, FOXP3, FRAS1, FREM1, FREM2, FUS, FUZ, GABRD, GATA1, GATA6, GDF2,
GDNF, GJB2, GJB6, GLA, GLI3, GNAS, GP1BB, GPC3, GPIHBP1, GREM1, GRIP1, GTF2H5, GTF2I, GTF2IRD1, GUCY2C, HBB, HDAC8, HIRA, HLA-B, HLA-DPB1, HLA-DRB1, HMBS, HMGA2, HPGD, HPS1,
HPSE2, HSD3B7, ICOS, IDS, IDUA, IFT27, IGHM, IGLL1, IL10, IL10RA, IL10RB, IL12RB2, IL21, IL23R, IL2RG, IL7R, INPP5E, IRF5, IRGM, ITGA6, ITGA8, ITGB2, ITGB4, JAK2, JAK3,
KCNAB2, KIF7, KIFBP, KIT, KLLN, KMT2D, KRAS, L1CAM, LBR, LCT, LEMD3, LIG4, LIMK1, LIPA, LPIN2, LRBA, LRIG2, LRP2, LRRC8A, LRRFIP2, LTBP4, LZTFL1, MAPK1, MBTPS2, MCC,
MCM6, MDM2, MED12, MEFV, MITF, MKKS, MKS1, MLH1, MLH3, MNX1, MPI, MS4A1, MSH2, MSH6, MT-CO1, MT-CO2, MT-CO3, MT-ND1, MT-ND4, MT-ND5, MT-ND6, MT-TE, MT-TF, MT-TH, MT-TK,
MT-TL1, MT-TQ, MT-TS1, MT-TS2, MT-TW, MTRFR, MTTP, MUTYH, MVK, MYCN, MYD88, MYO5B, NAA10, NBN, NCF1, NCF2, NCF4, NEK1, NFKB2, NHP2, NIPBL, NOD2, NOP10, NOTCH2, NOTCH3,
NPHP1, NPHP3, NRAS, NRTN, NSUN2, OCRL, OFD1, OPLAH, PALB2, PAX3, PCSK1, PDE6D, PDGFRA, PDGFRB, PDGFRL, PEX1, PEX10, PEX11B, PEX12, PEX13, PEX14, PEX16, PEX19, PEX2, PEX26,
PEX3, PEX5, PEX6, PHOX2B, PIGV, PIK3CA, PIK3R1, PKD1, PKP1, PLCG2, PLG, PLP1, PMS1, PMS2, PNLIP, POLG, PORCN, PRDM16, PRKCD, PRSS1, PRTN3, PTCH1, PTCH2, PTEN, PTPN12,
PTPN22, PTPRJ, RAD21, RAD51C, RAD54B, RAG1, RAG2, RAPSN, RARB, RBM8A, RECQL4, RET, RFC2, RFX5, RFX6, RFXANK, RFXAP, RHBDF2, RMRP, RPGRIP1L, RPS19, RPS6KA3, RTEL1, SALL1, SALL4,
SAR1B, SBDS, SCN4A, SDHA, SDHB, SDHC, SDHD, SEMA3E, SERPING1, SF3B4, SHH, SI, SKI, SKIC2, SKIC3, SLC10A2, SLC2A10, SLC2A2, SLC30A2, SLC39A4, SLC46A1, SLC6A19, SLC6A8, SLC9A6, SLCO2A1,
SLX4, SMAD4, SMC1A, SMC3, SNAI2, SOX10, SPINK1, SPINK5, SRCAP, STAT3, STAT4, STK11, STRA6, STX1A, STX3, SUFU, TBCE, TBL2, TBX1, TCF3, TCTN1, TCTN2, TCTN3, TEK, TERC,
TERT, TFAP2A, TGFB1, TGFBR2, TINF2, TJP2, TLR4, TMEM138, TMEM216, TMEM231, TMEM237, TMEM67, TNFRSF13B, TNFRSF13C, TNFRSF1A, TNFSF12, TNXB, TP53, TP63, TRIM32, TTC7A, TTC8, TYMP, UBE3B, UBR1,
UFD1, USB1, VANGL1, VIPAS39, VPS13A, VPS33B, WAS, WASHC5, WDPCP, WFS1, WIPF1, WRAP53, WT1, ZBTB24, ZEB2, ZFYVE26, ZNF423, ZNF592

Gene set: abnormality of the intestine
An abnormality of the intestine. The closely related term enteropathy is used to refer to any disease of the intestine. (Human Phenotype Ontology, HP_0002242)
Link: http://compbio.charite.de/hpoweb/showterm?id=HP:0002242
